# beta-catenin-TCF7L2 complex

Organism: Mus musculus
Source: miEAA, miRPathDB GO Cellular component mature

microRNAs (1):
mmu-miR-210-3p
